# (R)-alpha-Methylhistamine

Organism: Homo sapiens
Source: DSigDB
Evidence: PubChem bioassay activity

Targets (1):
- VDR (vitamin D receptor): Potency 79.4328 uM
